Organism: Homo sapiens
Source: Enrichr library Rummagene kinases
Set type: gene sets mined from supplementary tables of open-access papers
Resource: https://rummagene.com/

Genes (49):
PIK3CG, GNAQ, IL4R, SDC1, TYROBP, ISY1, LEPR, PLA2G4D, RALB, PLCB3, INHBE, MYH6, SHC2, UBE2E2, ITGA1, PPP1CC, TRPV1, OR4F15, MAD2L1, TFDP2, HLA-DQB2, PRKCG, PIK3CD, CCL27, GSK3B,
ISY1-RAB43, COX6A1, RAPGEF1, COXFA4L2, PDE7A, PIK3R3, HLA-DOB, MAPK9, CLDN15, CKS1B, TNF, PLD1, ADCY4, CCR2, HLA-DQB1, HRAS, MECOM, UMPS, H2BC11, PFN3, ATP6V0D1, GNAL, RAC2, RPS8

Gene list: PMC10119310-41598 2023 33059 MOESM4 ESM.xlsx-KEGG-geneset-IRAK1 IRAK1
Study: PMC10119310
